Organism: Rattus norvegicus
Source: Rat Genome Database disease ontology annotations
Evidence codes: IMP mutant phenotype; ISO sequence orthology

Genes annotated directly (3):
- Ugt1a1 (UDP glucuronosyltransferase family 1 member A1): treatment, ISO PMID:15753292
- Slco1b2 (solute carrier organic anion transporter family member 1B2): IMP PMID:32528832; ISO from OMIM; ISO from ClinVar PMID:12811365
- Slco1b2<em1Myliu>: IMP PMID:32528832

Further genes annotated to more specific terms (11):
Ugt1a9, Ugt1a5, Slco1a4, Rdx, Ugt1a6a, Abcc2, Slco1a1, Ugt1a8, Abcc3, Ugt1a3, Ugt1a2

Disease: Hereditary Hyperbilirubinemia
Inborn errors of bilirubin metabolism resulting in excessive amounts of bilirubin in the circulating blood, either because of increased bilirubin production or because of delayed clearance of bilirubin from the blood.
Identifier: DOID:9005094
Synonyms: HBLRR; hereditary hyperbilirubinemias; Rotor Syndrome; rotor type hyperbilirubinemia; SLCO1B1-related condition; SLCO1B3-related condition
Parent terms: is a bilirubin metabolic disorder; is a inherited metabolic disorder
Child terms with annotated genes: Dubin-Johnson syndrome (5); Gilbert syndrome (6); Crigler-Najjar syndrome (7); Hyperbilirubinemia, Transient Familial Neonatal (1)
